# Global Amnesia

Organism: Homo sapiens
Source: DisGeNET, curated associations
Class: Mental or Behavioral Dysfunction

Associated genes (17):
- APP (amyloid beta precursor protein): score 0.30; CTD; 1 papers
- AVP (arginine vasopressin): score 0.30; CTD; 1 papers
- CSF2 (colony stimulating factor 2): score 0.30; CTD; 1 papers
- GNAI1 (G protein subunit alpha i1): score 0.30; CTD; 1 papers
- GNAI3 (G protein subunit alpha i3): score 0.30; CTD; 1 papers
- GRP (gastrin releasing peptide): score 0.30; CTD; 1 papers
- IL1A (interleukin 1 alpha): score 0.30; CTD; 1 papers
- IL2 (interleukin 2): score 0.30; CTD; 1 papers
- IL6 (interleukin 6): score 0.30; CTD; 1 papers
- NGF (nerve growth factor): score 0.30; CTD; 2 papers
- PDYN (prodynorphin): score 0.30; CTD; 1 papers
- POMC (proopiomelanocortin): score 0.30; CTD; 1 papers
- PREP (prolyl endopeptidase): score 0.30; CTD; 1 papers
- TAC1 (tachykinin precursor 1): score 0.30; CTD; 3 papers
- TRH (thyrotropin releasing hormone): score 0.30; CTD; 3 papers
- SIGMAR1 (sigma receptor chaperone 1): score 0.30; CTD; 1 papers
- HRH3 (histamine receptor H3): score 0.30; CTD; 1 papers

UMLS: C0262497
